Gene set: Peptidoglycan
Species: Homo sapiens
Database: Harmonizome dataset CTD Gene-Chemical Interactions
Description: A glycosaminoglycan formed by alternating residues of D-glucosamine and either muramic acid {2-amino-3-O-[(S)-1-carboxyethyl]-2-deoxy-D-glucose} or L-talosaminuronic acid (2-amino-2-deoxy-L-taluronic acid), which are usually N-acetylated or N-glycoloylated. The carboxyl group of the muramic acid is commonly substituted by a peptide containing residues of both L- and D-amino acids, whereas that of L-talosaminuronic acid is substituted by a peptide consisting of L-amino acids only. (Chemical Entities of Biological Interest Ontology, CHEBI_8005)
Link: http://ctdbase.org/detail.go?type=chem&acc=D010457
Set type: chemical
Association: gene-chemical associations by manual literature curation
Measurement: association by literature curation

Genes (24):
CXCL8, NOS2, PLA2G5, CCL20, IL6, TLR2, IL1B, GPX1, SYK, CSF2, MAPK8, MAPK3, CLEC7A, CCL2, AQP1, PRDX3, MAPK1, IL10, CXCL2, ALB, RELA, MYD88, TXN2, TNF
